dilated cardiomyopathy 1A
Homo sapiens, Rat Genome Database disease ontology annotations

A dilated cardiomyopathy that has material basis in mutation in the LMNA gene on chromosome 1q21.

Identifier: DOID:0110425
Synonyms: CDCD1; CMD1A; dilated cardiomyopathy, LMNA; dilated cardiomyopathy with conduction defect 1; familial dilated cardiomyopathy with conduction defect due to LMNA mutation
Parent terms: is a autosomal dominant disease; is a dilated cardiomyopathy; is a Laminopathies
Evidence codes: IAGP association of genotype and phenotype; ISS sequence or structural similarity

Genes annotated directly (25):
- FLNC (filamin C): IAGP from ClinVar PMID:25741868
- BAG3 (BAG cochaperone 3): IAGP from ClinVar PMID:21353195
- NEXN (nexilin F-actin binding protein): IAGP from ClinVar PMID:25741868
- LOC126805877: IAGP from ClinVar PMID:18414213
- UNC45B (unc-45 myosin chaperone B): IAGP from ClinVar; IAGP from ClinVar PMID:25741868
- TMPO (thymopoietin): IAGP from ClinVar PMID:23861362
- TTN (titin): IAGP from ClinVar PMID:23975875
- SCN5A (sodium voltage-gated channel alpha subunit 5): IAGP from ClinVar PMID:25741868
- EMD (emerin): IAGP from ClinVar PMID:25741868
- TAFAZZIN (tafazzin, phospholipid-lysophospholipid transacylase): IAGP from ClinVar PMID:25741868
- LPL (lipoprotein lipase): IAGP from ClinVar PMID:28492532
- DOT1L (DOT1 like histone lysine methyltransferase): ISS from MouseDO
- MYH7 (myosin heavy chain 7): IAGP from ClinVar PMID:25741868
- RBM20 (RNA binding motif protein 20): IAGP from ClinVar PMID:19712804; IAGP from ClinVar PMID:25741868
- DSG2-AS1 (DSG2 antisense RNA 1): IAGP from ClinVar PMID:25741868
- DSC2 (desmocollin 2): IAGP from ClinVar PMID:16199547; IAGP from ClinVar PMID:25741868
- MYBPC3 (myosin binding protein C3): IAGP from ClinVar PMID:17560888
- LMNA (lamin A/C): IAGP from ClinVar; IAGP from OMIM; IAGP from ClinVar PMID:10080180; 36 more
- LOC129931597: IAGP from ClinVar PMID:18035086
- ACTN2 (actinin alpha 2): IAGP from ClinVar PMID:25741868
- DSP (desmoplakin): IAGP from ClinVar PMID:23292937; IAGP from ClinVar PMID:23861362; IAGP from ClinVar PMID:25741868
- DSG2 (desmoglein 2): IAGP from ClinVar PMID:25741868
- DMD (dystrophin): IAGP from ClinVar PMID:25741868
- MYH6 (myosin heavy chain 6): IAGP from ClinVar PMID:24033266; IAGP from ClinVar PMID:25741868
- MYPN (myopalladin): IAGP from ClinVar PMID:25741868

Genes annotated directly: IAGP from ClinVar (5):
- ASIC2 (acid sensing ion channel subunit 2)
- SYNE1 (spectrin repeat containing nuclear envelope protein 1)
- SEMA3E (semaphorin 3E)
- NFATC2 (nuclear factor of activated T cells 2)
- RAPGEF5 (Rap guanine nucleotide exchange factor 5)
